Organism: Drosophila melanogaster
Source: FlyEnrichr library GO Biological Process GeneRIF
Set type: genes linked to the term through PubMed papers that mention both

Genes (15):
192347 Abl AGO1 ana2 ey fkh fra Hipk N ncd Pkn Rok SAK shg toy

Set: regulation of protein phosphorylation (GO:0001932)
